Organism: Macaca mulatta
Source: Gene Ontology annotations
Aspect: cellular component
Evidence codes: IBA biological aspect of ancestor; IEA electronic annotation

Genes annotated directly (6):
- SLAIN2 (SLAIN motif family member 2): colocalizes with, IEA; IBA
- GAS2L1 (growth arrest specific 2 like 1): colocalizes with, IBA
- GAS2L2 (growth arrest specific 2 like 2): colocalizes with, IBA; IEA
- TUBA4A (tubulin alpha 4a): is active in, IEA
- SLAIN1 (SLAIN motif family member 1): colocalizes with, IBA
- CKAP5 (cytoskeleton associated protein 5): colocalizes with, IBA; IEA

Genes annotated directly: located in, IEA (6):
- NUMA1 (nuclear mitotic apparatus protein 1)
- KIF2C (kinesin family member 2C)
- KIF18B (kinesin family member 18B)
- SPAG5 (sperm associated antigen 5)
- MAPRE3
- DCTN1 (dynactin subunit 1)

Genes annotated directly: is active in, IBA (6):
CLIP1, CLIP3, CLIP4, MAPRE2, NCKAP5, TBCB

Genes annotated directly: is active in, IBA | located in, IEA (5):
- KNSTRN (kinetochore localized astrin (SPAG5) binding protein)
- CLIP2 (CAP-Gly domain containing linker protein 2)
- CDK5RAP2 (CDK5 regulatory subunit associated protein 2)
- NCKAP5L (NCK associated protein 5 like)
- MAPRE1

GO term: microtubule plus-end
The growing (plus) end of a microtubule. In vitro, microtubules polymerize more quickly at the plus end than at the minus end. In vivo, microtubule growth occurs only at the plus end, and the plus end switches between periods of growth and shortening, a behavior known as dynamic instability.
Identifier: GO:0035371
Synonyms: growing microtubule plus end; microtubule plus end
Parent terms: is a microtubule end
